larval Dh44 neuron of pars intercerebralis
Drosophila melanogaster, Alliance of Genome Resources curated wild-type expression

Diuretic hormone 44 (Dh44)-expressing neuron having a cell body located in the larval pars intercerebralis (PI). There are three of these cells per hemisphere, and they also express leucokinin receptor (Cabrero et al., 2002). Its dendrites extend ventrally and its axon crosses the midline, loops posteriorly, then anteriorly, joining the nervus corporis cardiaci (Huckesfeld et al., 2021). It has peptide release sites in the aorta and corpus cardiacum (Huckesfeld et al., 2021).

Identifier: FBbt:00047128
Synonyms: CC/A-PI 3; larval DH44 PI neuron; larval DH44+ PI neuron; PI 10-12
Parent terms: is a embryonic/larval corpus cardiacum innervating neuron; is a Dh44 neuron of pars intercerebralis; is a larval neurosecretory cell of pars intercerebralis; is a larval efferent neuron; is a larval ring gland projection neuron

Genes expressed here (1):
- Dh44 (Diuretic hormone 44): (wandering third instar larval stage, in situ reporter) PMID:34085637; (larval stage, immunohistochemistry) PMID:29043393; 2 more
